Organism: Homo sapiens
Source: Enrichr library Rummagene signatures
Set type: gene sets mined from supplementary tables of open-access papers
Resource: https://rummagene.com/

Labelled up (108):
- TBK1 (TANK binding kinase 1)
- HINT1 (histidine triad nucleotide binding protein 1)
- BPGM (bisphosphoglycerate mutase)
- RSL24D1 (ribosomal L24 domain containing 1)
- MTHFD2 (methylenetetrahydrofolate dehydrogenase (NADP+ dependent) 2, methenyltetrahydrofolate cyclohydrolase)
- MMP9 (matrix metallopeptidase 9)
- COQ2 (coenzyme Q2, polyprenyltransferase)
- MX2 (MX dynamin like GTPase 2)
- S100A8 (S100 calcium binding protein A8)
- IFI27 (interferon alpha inducible protein 27)
- ABCA1 (ATP binding cassette subfamily A member 1)
- COX7B (cytochrome c oxidase subunit 7B)
- EVI2A (ecotropic viral integration site 2A)
- CNIH4 (cornichon family member 4)
- RIGI (RNA sensor RIG-I)
- CLEC4D (C-type lectin domain family 4 member D)
- HMGB2 (high mobility group box 2)
- RPL22L1 (ribosomal protein L22 like 1)
- MARCHF1 (membrane associated ring-CH-type finger 1)
- NAT1 (N-acetyltransferase 1)
- SLC22A4 (solute carrier family 22 member 4)
- MS4A4E (membrane spanning 4-domains A4E)
- IFI44 (interferon induced protein 44)
- ATP5F1C (ATP synthase F1 subunit gamma)
- DDX60 (DExD/H-box helicase 60)
- STK17B (serine/threonine kinase 17b)
- XK (X-linked Kx blood group antigen, Kell and VPS13A binding protein)
- IFIT3 (interferon induced protein with tetratricopeptide repeats 3)
- ORM2 (orosomucoid 2)
- SLC37A3 (solute carrier family 37 member 3)
- MCEMP1 (mast cell expressed membrane protein 1)
- TMEM167A (transmembrane protein 167A)
- MS4A4A (membrane spanning 4-domains A4A)
- DOCK4 (dedicator of cytokinesis 4)
- ORM1 (orosomucoid 1)
- RSAD2 (radical S-adenosyl methionine domain containing 2)
- CHMP5 (charged multivesicular body protein 5)
- IFI27L1 (interferon alpha inducible protein 27 like 1)
- NABP1 (nucleic acid binding protein 1)
- SAMSN1 (SAM domain, SH3 domain and nuclear localization signals 1)
- ENTPD1 (ectonucleoside triphosphate diphosphohydrolase 1)
- SLPI (secretory leukocyte peptidase inhibitor)
- TAX1BP1 (Tax1 binding protein 1)
- NDUFB3 (NADH:ubiquinone oxidoreductase subunit B3)
- FAS (Fas cell surface death receptor)
- FAR1 (fatty acyl-CoA reductase 1)
- IFIT1B (interferon induced protein with tetratricopeptide repeats 1B)
- SLC35A1 (solute carrier family 35 member A1)
- ANXA1 (annexin A1)
- S100A9 (S100 calcium binding protein A9)
- ANKRD22 (ankyrin repeat domain 22)
- COMMD8 (COMM domain containing 8)
- PDCD10 (programmed cell death 10)
- TXNDC9 (thioredoxin domain containing 9)
- FAM8A1 (family with sequence similarity 8 member A1)
- ISG15 (ISG15 ubiquitin like modifier)
- OASL (2'-5'-oligoadenylate synthetase like)
- GPR65 (G protein-coupled receptor 65)
- CAMP (cathelicidin antimicrobial peptide)
- C1GALT1C1 (C1GALT1 specific chaperone 1)
- PARP9 (poly(ADP-ribose) polymerase family member 9)
- VBP1 (VHL binding protein 1)
- PLSCR1 (phospholipid scramblase 1)
- EPSTI1 (epithelial stromal interaction 1)
- RPL23 (ribosomal protein L23)
- LY96 (lymphocyte antigen 96)
- OAS3 (2'-5'-oligoadenylate synthetase 3)
- ATP5MJ (ATP synthase membrane subunit j)
- ZNF267 (zinc finger protein 267)
- GSKIP (GSK3B interacting protein)
- TNFSF10 (TNF superfamily member 10)
- TNFSF13B (TNF superfamily member 13b)
- BMX (BMX non-receptor tyrosine kinase)
- COX7A2P2 (cytochrome c oxidase subunit 7A2 pseudogene 2)
- ADM (adrenomedullin)
- CLK4 (CDC like kinase 4)
- BCL2A1 (BCL2 related protein A1)
- ARG1 (arginase 1)
- LPAR6 (lysophosphatidic acid receptor 6)
- SUB1 (SUB1 regulator of transcription)
- CLEC12A (C-type lectin domain family 12 member A)
- UQCRQ (ubiquinol-cytochrome c reductase complex III subunit VII)
- ANXA3 (annexin A3)
- NFIL3 (nuclear factor, interleukin 3 regulated)
- COX7A2 (cytochrome c oxidase subunit 7A2)
- CSTA (cystatin A)
- IFIT1 (interferon induced protein with tetratricopeptide repeats 1)
- RAP2C (RAP2C, member of RAS oncogene family)
- TNFAIP6 (TNF alpha induced protein 6)
- NAT2 (N-acetyltransferase 2)
- IFI27L2 (interferon alpha inducible protein 27 like 2)
- IFI44L (interferon induced protein 44 like)
- BIRC2 (baculoviral IAP repeat containing 2)
- HAT1 (histone acetyltransferase 1)
- NAMPT (nicotinamide phosphoribosyltransferase)
- PSMA6 (proteasome 20S subunit alpha 6)
- CLIC1 (CLIC family member 1)
- MX1 (MX dynamin like GTPase 1)
- TXN (thioredoxin)
- RPS24 (ribosomal protein S24)
- OAS1 (2'-5'-oligoadenylate synthetase 1)
- MYL6 (myosin light chain 6)
- SAMD9L (sterile alpha motif domain containing 9 like)
- MICU2 (mitochondrial calcium uptake 2)
- LRRK2 (leucine rich repeat kinase 2)
- VCPKMT (valosin containing protein lysine methyltransferase)
- TMEM71 (transmembrane protein 71)
- NMI (N-myc and STAT interactor)

Gene set: PMC8223752-Table 4.xlsx-Up-reg-gene
Study: PMC8223752
